Structure: mesenchymal layer of dorsal pelvic urethra of male
Species: Mus musculus
Database: Alliance of Genome Resources curated wild-type expression
Identifier: EMAPA:31552
Parent terms: part of mesenchymal layer of pelvic urethra of male
Child terms with annotated genes: submucosa of dorsal pelvic urethra of male (33); lamina propria of dorsal pelvic urethra of male (40); muscularis mucosa of dorsal pelvic urethra of male (30)
Aspect: anatomical structure

Genes expressed here (55):
- Acta2 (actin alpha 2, smooth muscle, aorta): (TS25, RNA in situ)
- Actg2 (actin, gamma 2, smooth muscle, enteric): (TS25, RNA in situ)
- Adgre1 (adhesion G protein-coupled receptor E1): (TS25, RNA in situ)
- Axin2 (axin 2): (TS25, RNA in situ)
- Bmp2 (bone morphogenetic protein 2): (TS25, RNA in situ)
- Cd44 (CD44 antigen): (TS25, RNA in situ)
- Ddr2 (discoidin domain receptor family, member 2): (TS25, RNA in situ)
- Dnmt1 (DNA methyltransferase 1): (TS26, RNA in situ); (TS28, RNA in situ); 2 more
- Dnmt3a (DNA methyltransferase 3A): (TS24, RNA in situ); (TS25, RNA in situ); 3 more
- Dnmt3b (DNA methyltransferase 3B): (TS24, RNA in situ); (TS26, RNA in situ); 2 more
- Elf3 (E74-like factor 3): (TS25, RNA in situ)
- Esrrg (estrogen-related receptor gamma): (TS23, RNA in situ)
- Ets1 (Ets proto-oncogene 1, transcription factor): (TS25, RNA in situ)
- Etv1 (ets variant 1): (TS25, RNA in situ)
- Foxf1 (forkhead box F1): (TS25, RNA in situ)
- Frzb (frizzled-related protein): (TS25, RNA in situ)
- Fzd7 (frizzled class receptor 7): (TS25, RNA in situ)
- Gata2 (GATA binding protein 2): (TS25, RNA in situ); (TS23, RNA in situ)
- Hoxd12 (homeobox D12): (TS23, RNA in situ)
- Ilf3 (interleukin enhancer binding factor 3): (TS25, RNA in situ)
- Itga4 (integrin alpha 4): (TS25, RNA in situ)
- Jag1 (jagged 1): (TS25, RNA in situ)
- Kdm1a (lysine (K)-specific demethylase 1A): (TS27, RNA in situ); (TS23, RNA in situ); 4 more
- Lef1 (lymphoid enhancer binding factor 1): (TS25, RNA in situ); (TS28, RNA in situ)
- Osr1 (odd-skipped related transcription factor 1): (TS23, RNA in situ)
- Pdgfrb (platelet derived growth factor receptor, beta polypeptide): (TS25, RNA in situ)
- Pelo (pelota mRNA surveillance and ribosome rescue factor): (TS25, RNA in situ)
- Ptk2 (PTK2 protein tyrosine kinase 2): (TS25, RNA in situ)
- Rac1 (Rac family small GTPase 1): (TS25, RNA in situ)
- Rgs5 (regulator of G-protein signaling 5): (TS25, RNA in situ)
- Rnf187 (ring finger protein 187): (TS25, RNA in situ)
- Ror1 (receptor tyrosine kinase-like orphan receptor 1): (TS25, RNA in situ)
- Rspo1 (R-spondin 1): (TS25, RNA in situ)
- Rspo2 (R-spondin 2): (TS25, RNA in situ)
- Rspo4 (R-spondin 4): (TS25, RNA in situ); (TS28, RNA in situ)
- Satb1 (special AT-rich sequence binding protein 1): (TS23, RNA in situ)
- Six6 (sine oculis-related homeobox 6): (TS23, RNA in situ)
- Snai1 (snail family zinc finger 1): (TS25, RNA in situ)
- Snai2 (snail family zinc finger 2): (TS25, RNA in situ)
- Srd5a2 (steroid 5 alpha-reductase 2): (TS25, RNA in situ)
- Twist1 (twist basic helix-loop-helix transcription factor 1): (TS25, RNA in situ)
- Twist2 (twist basic helix-loop-helix transcription factor 2): (TS24, RNA in situ); (TS25, RNA in situ)
- Usf1 (upstream transcription factor 1): (TS23, RNA in situ)
- Wif1 (Wnt inhibitory factor 1): (TS27, RNA in situ); (TS25, RNA in situ); 1 more
- Wnt11 (WNT family member 11): (TS25, RNA in situ)
- Wnt16 (WNT family member 16): (TS28, RNA in situ); (TS25, RNA in situ)
- Wnt2b (wingless-type MMTV integration siteWNT): (TS25, RNA in situ)
- Wnt3a (WNT family member 3A): (TS25, RNA in situ)
- Wnt4 (WNT family member 4): (TS28, RNA in situ)
- Wnt5a (WNT family member 5A): (TS28, RNA in situ); (TS23, RNA in situ); 1 more
- Wnt5b (WNT family member 5B): (TS25, RNA in situ); (TS28, RNA in situ)
- Wnt6 (WNT family member 6): (TS28, RNA in situ)
- Wnt9a (WNT family member 9A): (TS28, RNA in situ); (TS25, RNA in situ)
- Wt1 (WT1 transcription factor): (TS25, RNA in situ)
- Zeb2 (zinc finger E-box binding homeobox 2): (TS25, RNA in situ)

Further genes annotated to more specific terms (1):
- Wnt2 (WNT family member 2)
